Organism: Mus musculus
Source: Gene Ontology annotations
Aspect: cellular component
Evidence codes: IBA biological aspect of ancestor; IDA direct assay; IEA electronic annotation; IMP mutant phenotype; ISO sequence orthology

Genes annotated directly (9):
- Bag5 (BCL2-associated athanogene 5): part of, IDA PMID:35044787
- Casq2 (calsequestrin 2): part of, IDA PMID:19920148
- Jph1 (junctophilin 1): part of, IDA PMID:10949023; IEA; IBA
- Jph2 (junctophilin 2): part of, IMP PMID:10949023; IEA; IBA
- Jph3 (junctophilin 3): part of, IDA PMID:16809425; IEA; IBA
- Jph4 (junctophilin 4): part of, IEA; IBA
- Ryr1 (ryanodine receptor 1, skeletal muscle): part of, IDA PMID:10444070; IEA
- Ryr3 (ryanodine receptor 3): part of, IDA PMID:10444070; IEA
- Trdn (triadin): part of, ISO

GO term: junctional membrane complex
Complex formed in muscle cells between the membrane of the sarcoplasmic reticulum and invaginations of the plasma membrane (T-tubules).
Identifier: GO:0030314
Parent terms: is a protein-containing complex; part of sarcoplasm
